# RRP1B

Organism: Homo sapiens
Source: miEAA, miRTarBase mature

microRNAs (24):
hsa-miR-186-5p hsa-miR-302a-5p hsa-miR-940 hsa-miR-10a-5p hsa-miR-455-3p hsa-miR-4772-3p hsa-miR-6749-3p hsa-miR-891b hsa-miR-331-3p hsa-miR-6792-3p hsa-miR-196b-5p hsa-let-7b-5p hsa-miR-505-3p hsa-miR-548m hsa-miR-150-5p hsa-miR-615-3p hsa-miR-34a-5p hsa-miR-141-5p hsa-miR-98-5p hsa-miR-4691-5p hsa-miR-125a-5p hsa-miR-1296-5p hsa-miR-452-3p hsa-miR-484
